Organism: Gallus gallus
Source: Gene Ontology annotations
Aspect: biological process
Evidence codes: IEA electronic annotation

Genes annotated directly (1):
- PHOX2B (paired like homeobox 2b): involved in, IEA

Further genes annotated to more specific terms (24):
- A0A8V0XY91
- A0A8V0YYW8
- ACKR3 (atypical chemokine receptor 3)
- ASCL1 (achaete-scute family bHLH transcription factor 1)
- CTNNB1 (catenin beta 1)
- EDNRA (endothelin receptor type A)
- EDNRB (endothelin receptor type B)
- EDNRB2 (endothelin receptor B subtype 2)
- FN1 (fibronectin 1)
- FZD3 (frizzled class receptor 3)
- GATA3 (GATA binding protein 3)
- GDNF (glial cell derived neurotrophic factor)
- GFAP (glial fibrillary acidic protein)
- LOC101748577 (uncharacterized LOC101748577)
- NRP2 (neuropilin 2)
- NTRK1 (neurotrophic receptor tyrosine kinase 1)
- PHACTR4 (phosphatase and actin regulator 4)
- PLXNA4 (plexin A4)
- SEMA3A (semaphorin 3A)
- SEMA3F (semaphorin 3F)
- SLC6A4 (solute carrier family 6 member 4)
- SOX10 (SRY-box 10)
- SOX11 (SRY-box 11)
- SOX8 (SRY-box 8)

GO term: autonomic nervous system development
The process whose specific outcome is the progression of the autonomic nervous system over time, from its formation to the mature structure. The autonomic nervous system is composed of neurons that are not under conscious control, and is comprised of two antagonistic components, the sympathetic and parasympathetic nervous systems. The autonomic nervous system regulates key functions including the activity of the cardiac (heart) muscle, smooth muscles (e.g. of the gut), and glands.
Identifier: GO:0048483
Parent terms: is a system development; is a animal gross anatomical part developmental process; part of nervous system development
Child terms with annotated genes: postganglionic parasympathetic fiber development (1); enteric nervous system development (11); sympathetic nervous system development (11); parasympathetic nervous system development (6); cardiac neuron differentiation (1); neural crest cell migration involved in autonomic nervous system development (5)
